Organism: Homo sapiens
Source: Enrichr library CellMarker 2024
Set type: marker genes of a cell type
Resource: http://bio-bigdata.hrbmu.edu.cn/CellMarker/

Genes (10):
- CD38 (CD38 molecule)
- CD69 (CD69 molecule)
- CD8A (CD8 subunit alpha)
- CXCR4 (C-X-C motif chemokine receptor 4)
- FGFBP2 (fibroblast growth factor binding protein 2)
- GNLY (granulysin)
- GZMH (granzyme H)
- GZMK (granzyme K)
- IL7R (interleukin 7 receptor)
- KLRG1 (killer cell lectin like receptor G1)

Set: Memory CD8+ T Cell Blood Human
